Therapeutic Target Database, successful target

Drugs by highest clinical status
Approved: Methsuximide (blocker); Paramethadione (blocker); Penfluridol (blocker); Ethosuximide (blocker); Verapamil (blocker); Trimethadione (blocker)
Phase 2: PD-200390 (modulator)
Phase 1: NGD 94-1 (blocker)
Investigative: KYS-05064 (inhibitor); KKHT-10608 (inhibitor); KKHT-10613 (inhibitor); KYS-05065 (inhibitor); KKHT-20718 (inhibitor); KYS-05070 (inhibitor); KYS-05055 (inhibitor); Nickel chloride (blocker); KYS-05056 (inhibitor); Alpha-methyl-alpha-phenylsuccinimide (MPS) (blocker); KYS-05071 (inhibitor); KKHT-20818 (inhibitor); KKHT-20918 (inhibitor); KYS-05057 (inhibitor); KYS-05074 (inhibitor); KKHT-10318 (inhibitor); KKHT-10609 (inhibitor); KKHT-11018 (inhibitor); KKHT-10618 (inhibitor); KYS-05001 (inhibitor); KYS-05077 (inhibitor); KYS-05080 (inhibitor); Cis-N,5-dibenzyl-6-oxomorpholine-3-carboxamide (inhibitor); KYS-05050 (inhibitor); KYS-05042 (inhibitor); KYS-05041 (inhibitor); (-)-(R)-efonidipine (blocker (channel blocker)); KYS-05040 (inhibitor); KYS-05090 (inhibitor); ML218 (blocker (channel blocker))

Function: Voltage-sensitive calcium channels (vscc) mediate the entry of calcium ions into excitable cells and are also involved in a variety of calcium-dependent processes, including muscle contraction, hormone or neurotransmitter release and gene expression.
Class: Voltage-gated ion channel
Synonyms: Voltage-gated calcium channel alpha subunit Cav3.1; Voltage-dependent T-type calcium channel; NBR13; Cav3.1c; CACNA1G
Gene: CACNA1G
Target: Voltage-gated calcium channel alpha Cav3.1 (CACNA1G)
